GO term: positive regulation of embryonic skeletal joint development
Species: Gallus gallus
Database: Gene Ontology annotations
Description: Any process that activates or increases the frequency, rate or extent of embryonic skeletal joint development.
Identifier: GO:1902764
Synonyms: up regulation of embryonic skeletal joint development; up-regulation of embryonic skeletal joint development; upregulation of embryonic skeletal joint development
Parent terms: is a positive regulation of developmental process; is a regulation of embryonic skeletal joint development
Regulates: positively regulates embryonic skeletal joint development
Aspect: biological process
Evidence codes: TAS traceable author statement

Genes annotated directly (1):
- WNT9A (Wnt family member 9A): involved in, TAS PMID:16575901
